# super elongation complex

Organism: Gallus gallus
Source: Gene Ontology annotations
Aspect: cellular component
Evidence codes: IBA biological aspect of ancestor; IEA electronic annotation

A transcription elongation factor complex that increases the overall rate of RNA polymerase II transcription elongation by suppressing transient polymerase pausing. At minimum, the complex contains a transcription factor of the ELL family, an EAF protein, and an AFF family protein or distant relative and most likely also P-TEFb and AF9 or ENL. The complex is conserved from yeast to humans. In Schizosaccharomyces pombe it contains Ell1, Eaf1, and Ebp1, but it is absent from S. cerevisiae.

Genes annotated directly (4):
- AFF3 (AF4/FMR2 family member 3): part of, IBA
- AFF4 (AF4/FMR2 family member 4): part of, IBA
- EAF1 (ELL associated factor 1): part of, IEA
- EAF2 (ELL associated factor 2): part of, IEA

Shown not to apply (1):
- A0A8V0YCN8: part of, IBA

Identifier: GO:0032783
Parent terms: is a transcription elongation factor complex
